Curated Gene Ontology annotations of one organism
Evidence codes: ISS sequence or structural similarity

GTPase activity (molecular function, GO:0003924)
- H-RAS (Transforming protein p29): enables, ISS

Organism: Harvey murine sarcoma virus
